regulation of vasoconstriction by circulating norepinephrine
Rattus norvegicus, Gene Ontology annotations

Any process that modulates the frequency, rate or extent of reductions in the diameter of blood vessels as a result of secretion of norepinephrine into the bloodstream.

Identifier: GO:0003117
Synonyms: regulation of vasoconstriction by circulating noradrenaline
Parent terms: is a regulation of vasoconstriction by norepinephrine
Aspect: biological process
Evidence codes: ISO sequence orthology

Genes annotated directly (1):
- Snta1 (syntrophin, alpha 1): acts upstream of or within, ISO
